Compound: PD119489
Species: Homo sapiens
Database: Probes & Drugs

Targets (7):
- CYP1A2 (cytochrome P450 family 1 subfamily A member 2): biochemical pActivity 4.7
- CYP2C19 (cytochrome P450 family 2 subfamily C member 19): biochemical pActivity 4.7
- CYP2C9 (cytochrome P450 family 2 subfamily C member 9): biochemical pActivity 4.7
- CYP2D6 (cytochrome P450 family 2 subfamily D member 6 (gene/pseudogene)): biochemical pActivity 6.5
- CYP3A4 (cytochrome P450 family 3 subfamily A member 4): biochemical pActivity 4.8
- KCNA5 (potassium voltage-gated channel subfamily A member 5): biochemical pActivity 6.7
- KCNH2 (potassium voltage-gated channel subfamily H member 2): cellular pActivity 4.5
